Organism: Homo sapiens
Source: CellMarker 2.0
Tissue: Airway epithelium
Condition: normal

Marker genes (2):
- MYL9 (myosin light chain 9): experiment (PMID 32726565)
- ACTA2 (actin alpha 2, smooth muscle): experiment (PMID 32726565)

Cell type: Smooth muscle cell, Airway epithelium
Cell Ontology: CL:0000192
Papers: A Single-Cell Atlas of the Human Healthy Airways. American journal of respiratory and critical care medicine 2020 (PMID 32726565)
